# LN-340

Organism: Homo sapiens
Source: Enrichr library DepMap CRISPR GeneDependency CellLines 2023
Set type: genes whose CRISPR knockout reduces the fitness of a cancer cell line
Resource: https://depmap.org/

Genes (358):
AAAS, AARS2, ABHD11, ABHD17A, ADAT2, ADAT3, AHDC1, AHNAK, AIFM1, ALG12, ALX3, ANAPC13, ANKRD65, ARHGAP11A, ARHGAP29, ARL4D, ARMC5, ARPC2, ARRB1, ASNS, ATP5MG, ATXN10, ATXN7L3, BAIAP2L2, BARD1,
BCAN, BRAT1, BRCA1, BTAF1, C18ORF21, C19orf25, C9orf78, CAMLG, CASC3, CCDC12, CCDC17, CCIN, CCND3, CDC25B, CDK5RAP3, CDK6, CENPO, CEP55, CFDP1, CHMP1A, CHTF18, CHTF8, CIRSR, CIT, CLPB,
CLTCL1, CNOT2, COG4, COG7, COP1, COX11, COX4I1, CROCC, CTBP2, CTDNEP1, CUL2, CXCL2, DAZAP1, DCTN1, DDX1, DDX39A, DET1, DICER1, DMRTB1, DNAJA1, DNAJC19, DNLZ, DOLK, DOLPP1, DPH2,
DPM1, DPM3, DPY30, DRAP1, DROSHA, DSCC1, E2F3, EAF1, EARS2, ECHS1, EEFSEC, EIF3L, EIF5B, ELOF1, EMC1, EMC2, ENDOG, EPOP, ERAL1, ERCC6L, EXOC8, EXT1, EXTL3, FAAP20, FAM185A,
FAM219A, FAM229A, FAM50A, FARS2, FERMT2, FGFBP3, FGFR1, FOXD3, FOXO3B, FRS2, FZR1, GAGE12H, GATAD2A, GATB, GET1, GET4, GFM1, GLRX5, GNL1, GOLGA8N, GOLGA8R, GOLT1B, GPAA1, GPAT2, GPATCH1,
GPI, H2AC25, H2BC26, H3C11, HAGH, HARS2, HEMK2, HES5, HEXIM1, HIGD2A, HIKESHI, HMGXB3, HNRNPA1, HOXC12, HSP90AA1, HSPA13, IGLON5, INSIG1, INTS13, INTS14, ISCA1, ITGA2B, ITGAV, ITM2B, JUN,
KATNB1, KCNIP3, KDM8, KDSR, KHDRBS1, KHSRP, KIF14, KIF18B, KIF2C, KLF16, KMT2D, KMT5B, KRABD5, KRT222, KRTAP10-1, KRTAP4-5, KXD1, LAGE3, LARP1, LARP6, LARS2, LCMT2, LCTL, LDB1, LIG3,
LMNA, LRRC37A2, LSM14A, LYRM2, MANF, MARK2, MATR3, MBTPS2, MECR, MED7, MET, METTL1, MGAT1, MIPEP, MIX23, MPHOSPH6, MPRIP, MPV17L2, MRE11, MRPL12, MRPL14, MRPL19, MRPL20, MRPL22, MRPL24,
MRPL28, MRPL51, MRPL52, MRPL58, MRPS30, MRPS6, MSI1, MT1A, MT2A, MTIF2, MXRA7, NACA2, NARS2, NDE1, NDUFA6, NFE2L1, NFRKB, NGLY1, NPB, NSMCE2, NUP35, NUP58, NXT1, OR10A4, OR2C1,
OR7G3, OR8A1, OST4, OXSM, PAQR8, PARN, PARS2, PDCD5, PDCD6IP, PDCL3, PGLS, PHF20, PITPNM1, PNMT, POC1A, POLE3, POLR1G, POT1, POTEM, PPA2, PPIAL4G, PPIH, PPME1, PRAMEF18, PRDM10,
PRKAR1A, PROCR, PRPF39, PRRX2, PTBP1, PTMS, PTTG1, QPCTL, RANBP1, RANBP3, RARS2, RBM10, RBM15, RBSN, RCN2, RECQL5, RERG, RILP, RMI2, RNF40, RNH1, RPL41, RPP25L, RPUSD4, RRP36,
SACS, SAP130, SCARF2, SEPHS1, SEPTIN2, SET, SETD2, SIMC1, SIRT4, SLC25A26, SLC25A51, SLC30A9, SLF2, SMTN, SMYD5, SNRNP48, SOX9, SPECC1L, SPICE1, SPMAP1, SRCIN1, SRD5A3, SRM, SSBP1, STAMBP,
STK3, STXBP1, SULT1A1, SURF4, SUZ12, TACC3, TAF1D, TBX2, TCERG1, TFG, THAP12, THRAP3, TIAL1, TIPRL, TKT, TMEM216, TMEM230, TMEM242, TNPO1, TOR2A, TP53I13, TPRKB, TRAPPC2L, TRIM9, TRIR,
TRMT61A, TSPYL5, TTC14, TUBB4B, TUFM, TXNDC17, TXNRD1, UBE2H, UBE2S, UBIAD1, UFC1, UFM1, UNC50, USE1, UTP14A, VPS45, VPS4A, WAC, WARS2, WASHC2C, WDR4, WDR73, XRCC4, YEATS2, YLPM1,
YME1L1, ZC3H13, ZFC3H1, ZFP36L2, ZKSCAN5, ZNF143, ZNF236, ZNF284
